Compound: HTS-05058
Species: Homo sapiens
Database: Probes & Drugs

Targets (8):
- MAPT (microtubule associated protein tau): biochemical pActivity 4.85
- AMPC: biochemical pActivity 4.0
- CDK5 (cyclin dependent kinase 5): biochemical pActivity 6.57
- PTK2B (protein tyrosine kinase 2 beta): biochemical pActivity 5.06
- SMN1 (survival of motor neuron 1, telomeric): biochemical pActivity 4.5
- HSF1 (heat shock transcription factor 1): cellular pActivity 4.76
- CDK5R1 (cyclin dependent kinase 5 regulatory subunit 1): biochemical pActivity 6.57
- RORC (RAR related orphan receptor C): biochemical pActivity 4.75
